GO term: positive regulation of vascular associated smooth muscle cell differentiation
Species: Macaca mulatta
Database: Gene Ontology annotations
Description: Any process that activates or increases the frequency, rate or extent of vascular smooth muscle cell differentiation.
Identifier: GO:1905065
Synonyms: positive regulation of vascular smooth muscle cell differentiation; positive regulation of VSMC differentiation; up regulation of vascular associated smooth muscle cell differentiation; up regulation of vascular smooth muscle cell differentiation; up regulation of VSMC differentiation; up-regulation of vascular associated smooth muscle cell differentiation
Parent terms: is a positive regulation of smooth muscle cell differentiation; is a regulation of vascular associated smooth muscle cell differentiation
Regulates: positively regulates vascular associated smooth muscle cell differentiation
Child terms with annotated genes: positive regulation of aortic smooth muscle cell differentiation (2); positive regulation of cardiac vascular smooth muscle cell differentiation (1)
Aspect: biological process
Evidence codes: IEA electronic annotation

Genes annotated directly (3):
- ENG (endoglin): involved in, IEA
- SOD2 (superoxide dismutase 2): involved in, IEA
- KIT (KIT proto-oncogene, receptor tyrosine kinase): involved in, IEA

Further genes annotated to more specific terms (3):
CTH, EFEMP2, GPER1
